primary immunodeficiency disease
Homo sapiens, Harmonizome dataset DISEASES Experimental Gene-Disease Association Evidence Scores

An immune system disease that results when one or more essential parts of the immune system is missing or not working properly at birth due to a genetic mutation. (Human Disease Ontology, DOID_612)

Set type: disease
Association: gene-disease associations by integrating evidence from experimental studies
Measurement: genetic association by data aggregation from genome-wide association and other genetic association studies

Genes (10):
HLA-DQA1, HLA-DRB1, IFIH1, CLEC16A, SIPA1L2, DGKZ, SEM1, SUCNR1, FAS, LINGO2
